Organism: Rattus norvegicus
Source: miEAA, GO Annotations indirect mature

microRNAs (9):
rno-let-7a-5p, rno-let-7d-5p, rno-let-7e-5p, rno-miR-150-5p, rno-miR-203a-3p, rno-miR-29a-3p, rno-miR-29b-1-5p, rno-miR-29b-3p, rno-miR-494-3p

microRNA set: positive regulation of blood vessel endothelial cell proliferation involved in sprouting angiogenesis (GO:1903589)
